Gene list: organs
Species: Homo sapiens
Database: Harmonizome dataset GeneRIF Biological Term Annotations
Set type: biological term
Association: gene-biological term associations from literature-supported statements describing functions of genes
Measurement: association by literature curation

Genes (174):
ABCG2 ACKR1 ACOX3 ACTN1 ADAMTS1 ADCYAP1 AHI1 AKR1C3 AKT1 ALMS1 AMPD1 ANGPTL4 ANXA4 AR ARHGAP26 ARL13B ATRX BGLAP BRMS1 C1GALT1C1 CA13 CA7 CA9 CALD1 CASP3
CASP8 CCR6 CCR7 CCR9 CD69 CDH1 CEP290 CFTR CHD7 CHRDL2 COCH CUZD1 CXADR CXCL10 CXCL11 CXCL12 CYBA DAXX DBH DDAH1 DEFA1 DLL4 DPP4 DPYD E2F3
EBAG9 ELAPOR2 ENPP2 ESR2 FAM107B FBN3 FGF23 FGFR2 FLT1 FOXA2 FTL FTMT FUCA1 GDA GDF15 GGCT GGT1 GH1 GHRHR GLI3 GLP1R GNAS GNRH1 GNRH2 GPR151
GREM1 HAMP HILPDA HMOX1 HNF1B HPSE HSD17B4 HSPA8 IGF1 IGF2 IL27 IL33R IL6 IL6R IRX5 ITGB3 JMJD6 KCTD12 KLK13 KRAS LAMA3 MAPK1 MAPT MBL2 MCM3AP
MIR125B1 MMP2 MMP9 MSRB2 MTHFR MUC1 MUC3A NAMPT NDRG1 NF2 NFE2L2 NFKB1 NOG NOS3 NOTCH1 NPR1 NPSR1 OCRL PARP1 PDGFA PDGFRA PDGFRB PLAUR POLG PPARG
PROK1 PSAP PTGFR PTGS2 PTH1R PTK7 PTTG1 RFX6 SAA1 SCGB1A1 SERPINB8 SERPINE1 SHOX SLAMF1 SLC11A2 SLC26A4 SLC34A2 SMAD7 SNCA SPP1 STAT4 TGFB1 TGFBR2 THBD THBS1
TMIGD2 TNFRSF8 TNFSF13B TNFSF15 TOMM40 TP53 TP63 TPMT TPT1 TRPC1 TTR UBR1 UCN UGT1A VCL VEGFA WDFY3 WFIKKN1 WFIKKN2 WIF1 WNT2 WNT7B WT1 YBX1
